cellular response to gamma radiation
Arabidopsis thaliana, Gene Ontology annotations

Any process that results in a change in state or activity of a cell (in terms of movement, secretion, enzyme production, gene expression, etc.) as a result of a gamma radiation stimulus. Gamma radiation is a form of electromagnetic radiation (EMR) or light emission of a specific frequency produced from sub-atomic particle interaction, such as electron-positron annihilation and radioactive decay. Gamma rays are generally characterized as EMR having the highest frequency and energy, and also the shortest wavelength, within the electromagnetic radiation spectrum.

Identifier: GO:0071480
Parent terms: is a response to gamma radiation; is a cellular response to ionizing radiation
Aspect: biological process
Evidence codes: IEP expression pattern

Genes annotated directly (2):
- BRCA1 (breast cancer susceptibility1): involved in, IEP PMID:16957774
- RAD54 (DNA repair/recombination protein): involved in, IEP PMID:17227544
